Gene group: SCAR/WAVE complex
Species: Homo sapiens
Database: HGNC gene groups
Description: The WAVE regulatory complex (WRC) is a five-subunit protein complex in the Wiskott-Aldrich syndrome protein (WASP) family involved in the formation of the actin cytoskeleton through interaction with the Arp2/3 complex. The holocomplex comprises WAVE1 (also known as WASF1), CYFIP1, ABI2, Nap1 and HSPC300 in its canonical form, or orthologues of these. References: PMID:24753786, PMID:28692454.
Identifier: HGNC group 1793

Members (6):
ABI2, BRK1, CYFIP1, CYFIP2, NCKAP1, WASF1
